Organism: Saccharomyces cerevisiae S288C
Source: Alliance of Genome Resources disease annotations
Evidence codes: IEA electronic annotation; ISS sequence or structural similarity

Associated genes (29):
- AVT4 (Avt4p): implicated via orthology, IEA based on SLC36A2 (Hsa)
- RMT2 (protein-arginine N5-methyltransferase): implicated via orthology, IEA based on GAMT (Hsa)
- DUR12 (bifunctional urea carboxylase/allophanate hydrolase): implicated via orthology, IEA based on PCCA (Hsa)
- PUT1 (proline dehydrogenase): implicated via orthology, IEA based on PRODH (Hsa)
- GCV3 (glycine decarboxylase subunit H): marker via orthology, IEA based on GCSH (Hsa)
- ALT2 (alanine transaminase ALT2): implicated via orthology, IEA based on Alat (Dme)
- BNA4 (kynurenine 3-monooxygenase): implicated via orthology, IEA based on cn (Dme)
- SAM2 (methionine adenosyltransferase SAM2): implicated via orthology, IEA based on Sams (Dme)
- BAT1 (branched-chain-amino-acid transaminase BAT1): implicated via orthology, IEA based on Bcat (Dme)
- ARG4 (argininosuccinate lyase ARG4): implicated via orthology, IEA based on ASL (Hsa)
- SHM2 (glycine hydroxymethyltransferase SHM2): implicated via orthology, IEA based on Shmt (Dme)
- SHM1 (glycine hydroxymethyltransferase SHM1): implicated via orthology, IEA based on Shmt (Dme)
- SAM1 (methionine adenosyltransferase SAM1): implicated via orthology, IEA based on Sams (Dme)
- BAT2 (branched-chain-amino-acid transaminase BAT2): implicated via orthology, IEA based on Bcat (Dme)
- ARG56 (bifunctional acetylglutamate kinase/N-acetyl-gamma-glutamyl-phosphate reductase): implicated via orthology, IEA based on NAGS (Hsa)
- SER3 (phosphoglycerate dehydrogenase SER3): implicated via orthology, IEA based on PHGDH (Hsa)
- ARG2 (acetyl-CoA:L-glutamate N-acetyltransferase): implicated via orthology, IEA based on NAGS (Hsa)
- ORT1 (Ort1p): implicated via orthology, IEA based on SLC25A15 (Hsa)
- LYS21 (homocitrate synthase LYS21): implicated via orthology, IEA based on HMGCL (Hsa), Hmgcl (Dme)
- CAR2 (ornithine-oxo-acid transaminase): implicated via orthology, IEA based on oatr-1 (Cel)
- ALT1 (alanine transaminase ALT1): implicated via orthology, IEA based on Alat (Dme)
- LYS20 (homocitrate synthase LYS20): implicated via orthology, IEA based on HMGCL (Hsa), Hmgcl (Dme)
- THS1 (threonine--tRNA ligase THS1): implicated, ISS based on TARS1 (Hsa) PMID:25416776
- CYS3 (cystathionine gamma-lyase CYS3): implicated via orthology, IEA based on CTH (Hsa)
- PRO2 (glutamate-5-semialdehyde dehydrogenase): implicated via orthology, IEA based on P5cs (Dme)
- OXP1 (5-oxoprolinase): implicated via orthology, IEA based on OPLAH (Hsa)
- GLN1 (glutamate--ammonia ligase): implicated via orthology, IEA based on Gs2 (Dme)
- EHD3 (mitochondrial 37S ribosomal protein mS47 EHD3): implicated via orthology, IEA based on Hibch (Dme)
- SER33 (phosphoglycerate dehydrogenase SER33): implicated via orthology, IEA based on PHGDH (Hsa)

Further genes annotated to more specific terms (95):
CTP1, MDJ2, MCO14, ZWF1, FLX1, PUT2, PAM18, KEL1, LIP2, TAZ1, ARG1, IMA4, MAL32, FMS1, DLD3, FOL2, GCV1, BOL3, AGC1, MRS2, CIR1, MUP1, NMA111, ERG10, TSA1,
MAL12, YHR022C, HSP78, DPH2, MET13, SAH1, DPH5, ARG3, KGD1, AIM45, LYS9, SER2, ADO1, GSH1, GSH2, UGA1, UGA2, TIM50, FPR1, IDP1, LPD1, YFR006W, PKP2, BET4, IMA5,
ECM38, BPL1, DPH1, CPA2, IDP3, IMA1, AIM14, PHO84, KEL2, ADE13, CYS4, VPS33, IDP2, CCH1, RTG3, APL6, DLD2, PKP1, CTT1, CTA1, SER1, MHT1, IMA2, PCS60, IMA3,
CAR1, HSP104, PTC6, GCV2, MUP3, MET12, BNA5, CIR2, FUM1, BPH1, MYO2, MRX20, VMR1, MYO4, LSC2, SOD2, URA2, TSA2, APL5, ERG13

Disease: amino acid metabolic disorder
An inherited metabolic disorder that is characterized by impaired synthesis and degradation of amino acids.
Identifier: DOID:9252
Synonyms: amino acid metabolism, inborn error; amino acid metabolism, inborn errors; Amino Acid Metabolism, Inherited Disorders; Congenital Amino Acidopathy; inborn amino acid metabolism disorders; inborn amino acidopathies
Parent terms: is a inherited metabolic disorder
Child terms with annotated genes: hypermethioninemia (4); 2-hydroxyglutaric aciduria (7); serine deficiency (4); methylmalonic aciduria and homocystinuria type cblG (1); adenylosuccinase lyase deficiency (1); cerebral creatine deficiency syndrome (1); hydroxyprolinemia (1); organic acidemia (20); GABA aminotransferase deficiency (1); succinic semialdehyde dehydrogenase deficiency (1); gamma-amino butyric acid metabolism disorder (2); multiple acyl-CoA dehydrogenase deficiency (4); lysinuric protein intolerance (2); Brunner syndrome (1); 3-hydroxyisobutryl-CoA hydrolase deficiency (1); diphthamide deficiency syndrome (3); 3-hydroxy-3-methylglutaryl-CoA lyase deficiency (2); neurodevelopmental disorder with spastic paraplegia and microcephaly (2); neurodevelopmental disorder with cardiomyopathy, spasticity, and brain abnormalities (1); congenital glutamine deficiency (1); developmental and epileptic encephalopathy 116 (1); mitochondrial DNA depletion syndrome 5 (1); hyperprolinemia (2); glutathione synthetase deficiency (1); tetrahydrobiopterin (BH4)-deficient hyperphenylalaninemia (2); HMG-CoA synthase 2 deficiency (1); oxoglutarate dehydrogenase deficiency (1); branched-chain keto acid dehydrogenase kinase deficiency (2); cystathioninuria (1); gamma-glutamyl transpeptidase deficiency (1); fumarase deficiency (1); prolidase deficiency (1); congenital nonspherocytic hemolytic anemia 7 (1); hydroxykynureninuria (1); leucine-sensitive hypoglycemia of infancy (1); systemic primary carnitine deficiency disease (1); propionic acidemia (1); beta-ketothiolase deficiency (1); multiple carboxylase deficiency (1); Albinism (12); Valinemia (2); homocystinuria (9); cystinuria (9); urea cycle disorder (11); glycine encephalopathy (5); maple syrup urine disease (4); hyperlysinemia (1); hyperhomocysteinemia (12); phenylketonuria (7)
